regulation of B cell proliferation
Homo sapiens, miEAA, miRPathDB GO Biological process mature

microRNAs (10):
hsa-miR-98-5p hsa-miR-145-5p hsa-miR-184 hsa-miR-451a hsa-miR-155-5p hsa-miR-582-5p hsa-miR-34a-5p hsa-miR-224-5p hsa-miR-503-3p hsa-miR-572
